16455954-Table2
Homo sapiens, Harmonizome dataset GeneSigDB Published Gene Signatures

Study: PMID:16455954
Link: http://genesigdb.org/genesigdb/signaturedetail.jsp?signatureId=16455954-Table2
Set type: PubMedID
Association: gene-PubMedID associations by PubMedID of publication reporting gene signature
Measurement: association by data aggregation

Genes (54):
- THBD (thrombomodulin)
- FGF5 (fibroblast growth factor 5)
- EDN1 (endothelin 1)
- ID3 (inhibitor of DNA binding 3)
- LGALS9 (galectin 9)
- TIMP1 (TIMP metallopeptidase inhibitor 1)
- CCL2 (C-C motif chemokine ligand 2)
- CCND3 (cyclin D3)
- BCL3 (BCL3 transcription coactivator)
- SEMA3F (semaphorin 3F)
- LTC4S (leukotriene C4 synthase)
- STAT1 (signal transducer and activator of transcription 1)
- MT2A (metallothionein 2A)
- ELN (elastin)
- MVP (major vault protein)
- ITGB5 (integrin subunit beta 5)
- THBS1 (thrombospondin 1)
- NDRG1 (N-myc downstream regulated 1)
- CXCL8 (C-X-C motif chemokine ligand 8)
- RGS3 (regulator of G protein signaling 3)
- KCNN4 (potassium calcium-activated channel subfamily N member 4)
- PTHLH (parathyroid hormone like hormone)
- PROS1 (protein S)
- PLPP3 (phospholipid phosphatase 3)
- PTPRJ (protein tyrosine phosphatase receptor type J)
- BMP4 (bone morphogenetic protein 4)
- ECM1 (extracellular matrix protein 1)
- ADM (adrenomedullin)
- IGF2 (insulin like growth factor 2)
- KITLG (KIT ligand)
- MAPK9 (mitogen-activated protein kinase 9)
- ACE (angiotensin I converting enzyme)
- FGR (FGR proto-oncogene, Src family tyrosine kinase)
- CCN2 (cellular communication network factor 2)
- CRP (C-reactive protein)
- SFTPD (surfactant protein D)
- INHCAP (inhibitor of carbonic anhydrase pseudogene)
- HPSE (heparanase)
- SERPINE1 (serpin family E member 1)
- ADAM15 (ADAM metallopeptidase domain 15)
- NFKBIA (NFKB inhibitor alpha)
- DLL1 (delta like canonical Notch ligand 1)
- APLN (apelin)
- VWF (von Willebrand factor)
- KDR (kinase insert domain receptor)
- CCR8 (C-C motif chemokine receptor 8)
- LBP (lipopolysaccharide binding protein)
- ID1 (inhibitor of DNA binding 1)
- CXCR4 (C-X-C motif chemokine receptor 4)
- DOCK2 (dedicator of cytokinesis 2)
- NOS3 (nitric oxide synthase 3)
- LEPR (leptin receptor)
- EPAS1 (endothelial PAS domain protein 1)
- TRAF6 (TNF receptor associated factor 6)
